Organism: Homo sapiens
Source: ChEA3 tissue library, hematopoietic
Content: genes co-expressed with the factor in samples of this tissue

Co-expressed genes (300):
CTC-512J14.5, KIAA1671, UBE4A, WDR45, CTD-2021A8.2, TXNDC8, RP13-228J13.5, SLC16A10, SPATA7, PDE4C, YWHAQP5, TSPYL4, TRIM7, TSLIG3C, ZNF33A, Z97634.3, ADAR, GGT6, SLC28A2, POLN, NPFFR1, PSPN, CTD-2021A8.3, FRG1JP, DRAXIN,
LRRC74B, NIPAL1, FCSK, ADAM29, ZNF843, MOGAT3, BCAS4, SV2C, TMEM105, DNAH7, C3orf52, EML1, RP5-972B16.2, SSTR2, RPLP0P2, CATSPERG, ABCC2, GLB1L3, MICA, PRSS27, TSPAN10, SIRT5, KSR2, C5AR2, RPL6P12,
CTD-2349P21.1, PLA2G4C, MAPK13, TCF23, SLC36A2, AC074019.2, COL27A1, HAMP, OTUD7B, AKR1D1, ACBD7, RP1-72A23.1, SYT5, WTIP, CPNE1, ADAMTS4, RP11-680E19.1, TRPV3, LDLRAD1, ZFP14, LYPD5, KCNC2, RIMS2, SYP, SLC1A6,
ADGRF1, PRKN, TLCD2, SIGLEC11, FBLIM1, AC004824.1, AC004824.2, DACT3, PLPP2, FLJ42102, ZBTB8B, DNAAF1, AC016712.1, DNAH2, TMC7, MRPL49P1, TMEM78, PRR23C, VSTM4, RP11-77H9.1, CCDC198, GALR1, KLB, ZNF483, C3orf70,
CASP9, TMEM134, APOA2, TMEM213, HAP1, MPV17L, CA5A, SNTB2, CHST6, FBXO27, PCDHA5, MGAT4C, RNF207, ZNF382, FRG1DP, LGSN, FER1L5, SLC39A6, MYH7B, CCR4, SLC13A5, FLT3LG, PEAK3, ONECUT3, CFAP221,
SAMD5, AC073065.3, TNIP3, ALG9, RP5-961K14.2, P2RX5-TAX1BP3, RP11-286N22.8, TAC4, MAST1, STAC2, LIPG, STPG1, ZNF341, ARHGDIG, AC063976.7, SEMA6D, NOTCH4, TMEM130, ZNF674, RP11-520H14.1, BSND, HTR1D, TACC2, ZNF395, FITM2,
PCDHB1, MYO15A, LRRC56, SLC12A8, KCNK3, AL353898.1, AC013470.8, DZANK1, CCDC62, NKAP, SLC25A45, PES1P2, GTF2IRD1, RBM22P2, CCDC40, PLXDC1, CCDC27, SLC35F1, DNAL1, RP11-382D8.5, HCN1, SCRG1, AC110926.4, PGBD5, SLC29A4,
MOCS3, FUT2, RP13-565O16.2, XXBAC-BCX105G6.12, HMGB1P39, PRR27, GTF2IRD2, CAMK2B, RBFOX3, ZNF969P, FER1L4, PRELP, CYP27C1, STMND1, RP11-307A17.2, PRR19, CFAP251, NANOG, MOBP, CA14, TTC16, RERG, PCDHA9, SLC35A3, CRIPTOP7,
RP11-58E21.1, PSEN2, CFAP74, OPA3, RP13-130D24.1, SH2D3A, CAPN8, SYNPO2L, ACOXL, C2orf92, PIGR, CPT1C, RFTN2, SLC24A2, CHST5, MORN1, RP11-2I17.1, ZNF527, CA6, UBR2, MIER1, INKA2, LINC01347, TFAP4, MAS1,
CLN5, ALDH7A1, ALDH1L1, AC010886.2, GSG1, MCF2L2, TMEM52B, PRSS40A, B3GALT5, C10orf67, SLC47A1, MPLKIP, AGBL4, MFN1, RP11-270M14.1, RAET1E, NOTO, ZNF454, FUT6, MDS2, ZFP82, FADS6, CDH17, DENND2C, ARHGEF4,
MARVELD3, KCTD19, HRH4, RP1-296G17.3, HRG, ZNF713, LEP, ZNF716, RP11-82O2.2, KIR3DX1, PLA2R1, SRGAP3, GRAMD2A, SLITRK2, NOS1, AP4S1, TMCO5A, PCDHGB8P, KCNMB1, LASP1NB, CTD-2192J16.15, KB-1980E6.2, ANKS4B, FAM221A, SIM2,
GRM6, BNIP3P37, EID2B, TRIM73, ANKRD45, ATCAY, TYRO3, ARPIN, CATIP, ACOT11, IFT22, ITIH5, ACACB, DUOX1, CNTNAP5, SLC7A9, RP11-648O15.1, ZNF556, GDA, SLC1A2, GINS3, FAR2P1, SLC51A, AGAP7P, SHH

Transcription factor: ZNF567 (zinc finger protein 567)
